Organism: Rattus norvegicus
Source: Gene Ontology annotations
Aspect: molecular function
Evidence codes: IBA biological aspect of ancestor; IEA electronic annotation; ISO sequence orthology

Genes annotated directly (4):
- Clp1 (cleavage factor polyribonucleotide kinase subunit 1): enables, IEA; ISO
- N4bp2 (NEDD4 binding protein 2): enables, IEA; ISO
- Nol9 (nucleolar protein 9): enables, IEA; ISO
- Pnkp (polynucleotide kinase 3'-phosphatase): enables, IEA; IBA; ISO

GO term: ATP-dependent polydeoxyribonucleotide 5'-hydroxyl-kinase activity
Catalysis of the reaction: ATP + 5'-dephospho-DNA = ADP + 5'-phospho-DNA.
Identifier: GO:0046404
Synonyms: ATP-dependent DNA kinase activity
Parent terms: is a ATP-dependent polynucleotide 5'-hydroxyl-kinase activity
